# KEGG_MEDICUS_REFERENCE_CLUSTERED_PCDH_SIGNALING

Organism: Homo sapiens
Source: MSigDB 2026.2.Hs, KEGG MEDICUS pathways

Pathway Definition from KEGG: cPCDH == cPCDH -> (NCKAP1+ABI2+CYFIP+HSPC300+WASF) -> ARP2/3 -> (ACTB,ACTG1). clustered PCDH signaling. Pathway ID: N02004. Pathway type: Reference. Pathway class: nt06549 Cadherin signaling.

Members (75):
PCDHGA4 PCDHGA5 PCDHB9 ARPC4 PCDHA11 PCDHA1 PCDHGC3 PCDHGB7 PCDHGA11 PCDHAC1 PCDHGA2 CYFIP1 PCDHGC4 ACTB PCDHB8 ACTR3C PCDHB13 PCDHB5 PCDHA2 PCDHGB6 PCDHGC5 ARPC1A WASF1 PCDHGA9 PCDHA9
PCDHGA12 PCDHAC2 PCDHB15 PCDHGA10 PCDHGB3 PCDHA13 PCDHB2 BRK1 ACTR3B PCDHA3 PCDHGB4 PCDHGB1 PCDHGA6 ACTR3 PCDHB3 ARPC5L PCDHB11 CYFIP2 ARPC5 WASF2 PCDHA12 PCDHA8 ACTG1 PCDHA5 PCDHGA7
ARPC3 PCDHGB2 PCDHB14 PCDHA10 PCDHB10 PCDHGA3 PCDHGA8 NCKAP1 ACTR2 ABI2 PCDHB4 NCKAP1L PCDHGA1 ARPC1B WASF3 PCDHB6 PCDHB1 PCDHA6 PCDHGB5 PCDHB16 PCDHA4 PCDHB12 PCDHB7 ARPC2 PCDHA7

Exact source: N02004
